Organism: Mus musculus
Source: miEAA, miRWalk GO mature

microRNAs (24):
- mmu-miR-30e-5p
- mmu-miR-181a-5p
- mmu-miR-425-5p
- mmu-miR-24-3p
- mmu-miR-9-5p
- mmu-miR-362-5p
- mmu-miR-340-5p
- mmu-let-7b-5p
- mmu-miR-136-5p
- mmu-miR-133a-3p
- mmu-miR-324-3p
- mmu-miR-26a-5p
- mmu-miR-124-3p
- mmu-miR-15a-5p
- mmu-miR-758-3p
- mmu-miR-149-5p
- mmu-miR-155-5p
- mmu-miR-17-5p
- mmu-miR-34b-5p
- mmu-miR-7b-5p
- mmu-miR-541-5p
- mmu-miR-223-3p
- mmu-miR-133a-5p
- mmu-miR-297a-5p

microRNA set: GO0032587 ruffle membrane
